Organism: Homo sapiens
Source: DisGeNET, all sources
Class: Disease or Syndrome

Score below 0.1, mostly text-mined (9):
MBL2, CCR5, FCN2, GPT, CXCL8, S100B, CCL2, TP53, FCN3

Disease: Infections specific to perinatal period
UMLS: C0158944
